microRNA set: positive regulation of intracellular lipid transport (GO:0032379)
Species: Homo sapiens
Database: miEAA, GO Annotations indirect mature

microRNAs (18):
hsa-miR-660-5p, hsa-miR-335-5p, hsa-miR-5088-3p, hsa-miR-3130-5p, hsa-miR-6887-3p, hsa-miR-4685-3p, hsa-miR-6730-3p, hsa-miR-4482-5p, hsa-miR-3679-3p, hsa-miR-6734-3p, hsa-miR-1295b-5p, hsa-miR-329-3p, hsa-miR-1249-3p, hsa-miR-4287, hsa-miR-642b-3p, hsa-miR-362-3p, hsa-miR-642a-3p, hsa-miR-1912-3p
